Organism: Rattus norvegicus
Source: miRDB v6.0
Method: targets predicted by MirTarget, scored from 50 to 100; a score above 80 is most likely real

Predicted targets, score 80 to 90 (10):
- Igsf6 (immunoglobulin superfamily, member 6)
- Zhx1 (zinc fingers and homeoboxes 1)
- Cdkn2b (cyclin-dependent kinase inhibitor 2B)
- Cd99l2 (CD99 molecule-like 2)
- Pom121l2 (POM121 transmembrane nucleoporin-like 2)
- Plscr3 (phospholipid scramblase 3)
- Naa20 (N(alpha)-acetyltransferase 20, NatB catalytic subunit)
- Sptssa (serine palmitoyltransferase, small subunit A)
- Bloc1s4 (biogenesis of lysosomal organelles complex 1 subunit 4)
- Plpp3 (phospholipid phosphatase 3)

Predicted targets, score 90 to 100 (3):
Saxo6, Thoc3, Ubl3

microRNA: rno-miR-675-3p
